# GOBP_RESPONSE_TO_PURINE_CONTAINING_COMPOUND

Organism: Homo sapiens
Source: MSigDB 2026.2.Hs, GO biological process

response to purine-containing compound

Members (133):
AANAT, ABCC9, ADA, ADORA1, ADORA2A, ADSS2, AHR, AKAP6, AKAP7, AKAP9, ALAS1, APP, AQP1, AQP8, AQP9, AREG, ASPH, ASS1, ATF1, ATP5PO, BIRC2, BSG, CACNA1S, CAD, CARM1,
CASQ2, CDO1, CFTR, CIB2, CITED1, CNGA3, COL1A1, CPS1, CREB1, CRHBP, CRTC1, CRTC2, CRTC3, DGKQ, DMTN, DUOX1, DUOX2, DUSP1, EEF2K, ENPP1, FBN1, FBP1, FOS, FOSB, GATA1,
GOT1, GSTM2, GUCD1, HCN1, HCN2, HCN3, HCN4, HMGCS2, HSP90B1, IGFBP5, INHBB, INPP5K, ITPR2, KCNE1, KCNJ11, KCNQ1, MMP19, NDUFS4, NPR2, NT5E, OXT, P2RX1, P2RX2, P2RX3, P2RX4,
P2RX5, P2RX6, P2RX7, P2RY1, P2RY11, P2RY12, P2RY2, P2RY4, P2RY6, PDE2A, PDE3A, PDE4D, PDXP, PENK, PER1, PKD2, PKLR, PNPT1, PRKAA1, RAP1A, RAP1B, RAP1BL, RAPGEF1, RAPGEF2, RAPGEF3,
REN, RYR1, RYR2, RYR3, SCX, SLC26A3, SLC26A6, SLC5A5, SLC6A3, SLC6A4, SLC8A1, SLC8A3, SOD1, SRD5A1, SREBF1, SSH1, STC1, TAF1, TAT, TIFAB, TLR7, TOP1, TOP2B, TRPA1, TRPC3,
TRPM2, TRPM4, TRPV1, TYR, VGF, WT1, XRN1, ZFP36L1

Exact source: GO:0014074
